# xeroderma pigmentosum group E

Organism: Rattus norvegicus
Source: Alliance of Genome Resources disease annotations
Evidence codes: IEA electronic annotation

A xeroderma pigmentosum characterized by a mild phenotype that has material basis in homozygous mutation in the DDB2 gene on chromosome 11p11.

Associated genes (1):
- Ddb2 (damage specific DNA binding protein 2): implicated via orthology, IEA based on DDB2 (Hsa), Ddb2 (Mmu)

Identifier: DOID:0110846
Synonyms: Xeroderma Pigmentosum, Complementation Group E; Xeroderma Pigmentosum V; XP5; XPE; XP, Group E
Parent terms: is a xeroderma pigmentosum
